# ribonuclease P complex

Organism: Gallus gallus
Source: Gene Ontology annotations
Aspect: cellular component
Evidence codes: IBA biological aspect of ancestor; IEA electronic annotation

A ribonucleoprotein complex that catalyzes cleavage of the leader sequence of precursor tRNAs (pre-tRNAs), generating the mature 5' end of tRNAs.

Genes annotated directly (3):
- POP4 (POP4 homolog, ribonuclease P/MRP subunit): part of, IEA; IBA
- POP5 (POP5 homolog, ribonuclease P/MRP subunit): part of, IEA
- RNaseP_nuc: part of, IEA

Complexes and other annotated entities (3):
- long non-coding RNA NONGGAT008824.2: part of, IEA
- lncRNA (ENSGALG00010014529.1): part of, IEA
- non-coding RNA: part of, IEA

Further genes annotated to more specific terms (5):
POP1 PRORP RPP25 RPP38 TRMT10C

Identifier: GO:0030677
Synonyms: RNase P complex
Parent terms: is a endoribonuclease complex; is a ribonucleoprotein complex
Child terms with annotated genes: mitochondrial ribonuclease P complex (2); multimeric ribonuclease P complex (5)
